# resistance to chemicals: normal (calcium dichloride)

Organism: Candida albicans SC5314
Source: Candida Genome Database phenotype annotations

Genes whose perturbation gives this phenotype (9):
- BMT1 (Bmt1p): null, homozygous diploid, classical genetics PMID:18234669
- BMT3 (Bmt3p): null, homozygous diploid, classical genetics PMID:18234669
- BMT4 (Bmt4p): null, homozygous diploid, classical genetics PMID:18234669
- BMT5 (Bmt5p): null, homozygous diploid, classical genetics PMID:18234669
- BMT6 (Bmt6p): null, homozygous diploid, classical genetics PMID:18234669
- BMT7 (Bmt7p): null, homozygous diploid, classical genetics PMID:18234669
- BMT8 (Bmt8p): null, homozygous diploid, classical genetics PMID:18234669
- BMT9 (Bmt9p): null, homozygous diploid, classical genetics PMID:18234669
- RHD1 (Rhd1p): null, homozygous diploid, classical genetics PMID:18234669

Parent terms: is a resistance to chemicals: normal
